3,5-DINITROCATECHOL (OR-486)
Homo sapiens, DGIdb

Targets (5):
- POLK (DNA polymerase kappa): DTC
- EHMT2 (euchromatic histone lysine methyltransferase 2): DTC
- ARSA (arylsulfatase A): DTC
- CYP2C9 (cytochrome P450 family 2 subfamily C member 9): DTC
- KDM4E (lysine demethylase 4E): DTC
